intracellular membrane-bounded organelle (part 1 of 2)
Homo sapiens, Harmonizome dataset GO Cellular Component Annotations 2023

Organized structure of distinctive morphology and function, bounded by a single or double lipid bilayer membrane and occurring within the cell. Includes the nucleus, mitochondria, plastids, vacuoles, and vesicles. Excludes the plasma membrane. (Gene Ontology, GO_0043231)

Link: http://amigo.geneontology.org/amigo/term/GO:0043231
Set type: cellular component
Association: gene-cellular component associations from curated gene annotations
Measurement: association by literature curation

Genes (5176):
A1CF, AAAS, AARSD1, AASS, AATF, ABCA1, ABCA10, ABCA12, ABCA13, ABCA2, ABCA3, ABCA4, ABCA6, ABCA7, ABCA8, ABCA9, ABCB9, ABCD3, ABHD14B, ABHD17A, ABHD5, ABITRAM, ABL1, ABRAXAS1, ABRAXAS2,
ABT1, ACACB, ACAD11, ACAD9, ACADM, ACADS, ACIN1, ACKR2, ACKR3, ACOT13, ACOX2, ACP3, ACR, ACRBP, ACSS3, ACTB, ACTG1, ACTL6A, ACTL6B, ACTL7A, ACTL7B, ACTN4, ACTR2, ACTR3, ACTR5,
ACTR6, ACTR8, ACTRT1, ADAD2, ADAM10, ADAM19, ADAMTS9, ADAMTSL3, ADAP1, ADAP2, ADAR, ADARB1, ADAT3, ADCY10, ADCYAP1R1, ADD1, ADGRA2, ADI1, ADIG, ADIRF, ADK, ADNP, ADNP2, ADPRS, ADRA1B,
ADRA1D, ADRA2B, AEN, AFF3, AFTPH, AGAP2, AGAP3, AGBL5, AGFG1, AGK, AGO1, AGO2, AGR3, AGTPBP1, AGTRAP, AGXT, AHCTF1, AHDC1, AHNAK, AHNAK2, AHR, AICDA, AIF1, AIFM1, AIFM2,
AIFM3, AIPL1, AIRE, AIRIM, AJUBA, AK5, AK9, AKAP17A, AKAP3, AKAP4, AKAP8, AKAP8L, AKAP9, AKIRIN1, AKIRIN2, AKNA, AKR1B1, AKR1C3, AKT1, AKT2, AKTIP, ALAD, ALB, ALDH3A2, ALDOA,
ALKBH1, ALKBH2, ALKBH3, ALKBH5, ALKBH6, ALKBH8, ALOX12B, ALPK3, ALS2, ALX1, ALX4, ALYREF, AMACR, AMBRA1, AMDHD2, AMER1, AMMECR1, ANAPC11, ANAPC4, ANAPC5, ANAPC7, ANG, ANGEL1, ANHX, ANKFY1,
ANKK1, ANKLE1, ANKRA2, ANKRD1, ANKRD11, ANKRD13B, ANKRD16, ANKRD17, ANKRD2, ANKRD23, ANKRD27, ANKRD42, ANKRD49, ANKRD54, ANKRD6, ANO10, ANP32A, ANP32B, ANP32CP, ANP32E, ANXA1, ANXA2, ANXA2P2, ANXA4, ANXA7,
AP1B1, AP1G1, AP1M1, AP1M2, AP1S1, AP1S2, AP1S3, AP2S1, AP3B2, AP3S1, AP3S2, AP4S1, AP5Z1, APBB1, APBB2, APBB3, APC, APCS, APEX1, APEX2, API5, APLF, APLP2, APOB, APOBEC1,
APOBEC2, APOBEC3A, APOBEC3B, APOBEC3C, APOBEC3D, APOBEC3F, APOBEC3G, APOBEC3H, APOE, APOL4, APPBP2, APPL1, APTX, AQP1, AQP10, AQP11, AQP8, AQP9, AQR, ARAP1, ARB2A, ARB2BP, ARFGEF2, ARG1, ARGFX,
ARHGAP11A, ARHGAP19, ARHGAP30, ARHGEF5, ARID1A, ARID3A, ARID3B, ARID3C, ARID4A, ARID4B, ARID5A, ARID5B, ARIH1, ARIH2, ARK2C, ARL14EP, ARL2, ARL3, ARL4A, ARL4C, ARL6IP4, ARMC12, ARMC8, ARNT, ARNT2,
ARPC1A, ARPC2, ARPC3, ARPC4, ARPC5, ARRB1, ARRB2, ARRDC4, ART4, ARVCF, ASAP3, ASB10, ASCC1, ASCC2, ASCC3, ASCL1, ASCL2, ASF1A, ASF1B, ASH1L, ASH2L, ASIC2, ASPM, ASPSCR1, ASRGL1,
ATAD2, ATAD2B, ATAD5, ATE1, ATF1, ATF2, ATF3, ATF4, ATF5, ATF6, ATF6B, ATF7, ATF7IP, ATF7IP2, ATG12, ATG9A, ATM, ATMIN, ATN1, ATOH1, ATOH7, ATOH8, ATOSB, ATP11A, ATP23,
ATP2B1, ATP2B2, ATP2B3, ATP2B4, ATP5F1B, ATP5PB, ATP5PO, ATP6V0A1, ATP6V0A2, ATP6V1A, ATP6V1B2, ATP8A1, ATR, ATRAID, ATRIP, ATRX, ATXN1, ATXN1L, ATXN3, ATXN3L, ATXN7, ATXN7L3, AURKA, AURKAIP1, AURKB,
AXIN1, AXIN2, AXL, AZF1, AZGP1, AZIN1, AZIN2, AZU1, B3GAT1, B3GAT3, B4GALNT3, B4GALT2, BABAM1, BABAM2, BACH1, BACH2, BAG1, BAG3, BAG4, BAG5, BAG6, BANF1, BANF2, BARD1, BARHL1,
BARHL2, BARX1, BARX2, BASP1, BATF, BATF2, BATF3, BAX, BAZ1A, BAZ1B, BAZ2A, BAZ2B, BBX, BCAS2, BCAS3, BCCIP, BCL10, BCL11A, BCL11B, BCL2, BCL2L12, BCL2L15, BCL3, BCL6, BCL9,
BCL9L, BCLAF1, BCOR, BCORL1, BDH1, BDKRB2, BEND6, BEX1, BEX4, BHLHA15, BHLHE22, BHLHE23, BHLHE40, BHLHE41, BICRA, BIN1, BIRC2, BIRC3, BIRC5, BIRC6, BIRC7, BIRC8, BKGD, BLM, BLMH,
BLNK, BLTP1, BLVRB, BLZF1, BMAL1, BMAL2, BMI1, BMP2, BMP2K, BNC2, BNIP1, BNIP2, BNIP3, BNIP3L, BNIPL, BOK, BOLA2, BORA, BORCS5, BORCS8-MEF2B, BPTF, BPY2, BRAF, BRAT1, BRCA1,
BRCA2, BRD1, BRD2, BRD3, BRD4, BRD7, BRD8, BRD9, BRDT, BRMS1, BRMS1L, BRPF1, BRPF3, BRSK1, BRWD1, BRWD3, BSG, BSN, BST2, BTAF1, BTBD18, BTBD3, BTBD7, BTBD8, BTF3,
BTG1, BTG2, BTG3, BTG4, BTK, BUB1, BUD13, BUD23, BUD31, BYSL, C11orf24, C11orf71, C16orf78, C19orf33, C19orf47, C1D, C1QBP, C2CD2, C2CD4A, C2CD4B, C2orf42, C3orf38, C6orf52, C8orf17, C9orf72,
C9orf78, CABIN1, CABYR, CACNA1A, CACTIN, CACYBP, CAD, CADPS2, CALB1, CALB2, CALCOCO1, CALCOCO2, CALM1, CALM2, CALM3, CALR, CAMK1D, CAMK2A, CAMK2D, CAMK4, CAMTA1, CAMTA2, CAND1, CAND2, CAPG,
CAPN3, CAPZA3, CARD19, CARD8, CARM1, CARNMT1, CASC3, CASP14, CASP2, CASP3, CASP6, CASP7, CASP8AP2, CASZ1, CAT, CATIP, CAV3, CAVIN1, CBFA2T2, CBFA2T3, CBLL1, CBS, CBX1, CBX2, CBX3,
CBX4, CBX5, CBX6, CBX7, CBX8, CBY1, CC2D1A, CC2D1B, CCAR1, CCAR2, CCDC124, CCDC134, CCDC137, CCDC174, CCDC62, CCDC69, CCDC82, CCDC85B, CCDC86, CCDC92, CCDC93, CCIN, CCKBR, CCL13, CCN2,
CCN3, CCN5, CCNA1, CCNA2, CCNB1, CCNB2, CCNB3, CCNC, CCND1, CCND2, CCND3, CCNDBP1, CCNE1, CCNE2, CCNF, CCNG1, CCNG2, CCNH, CCNI, CCNI2, CCNJ, CCNJL, CCNK, CCNL2, CCNO,
CCNP, CCNQ, CCNT1, CCNT2, CCNY, CCS, CCZ1, CCZ1B, CD1B, CD1C, CD24, CD2BP2, CD63, CD74, CD84, CDADC1, CDAN1, CDC14B, CDC25A, CDC25B, CDC25C, CDC27, CDC34, CDC45, CDC5L,
CDC6, CDC7, CDC73, CDCA2, CDCA4, CDCA5, CDCA7, CDCA7L, CDIN1, CDIP1, CDK1, CDK10, CDK11A, CDK11B, CDK12, CDK13, CDK14, CDK15, CDK16, CDK17, CDK18, CDK19, CDK2, CDK20, CDK2AP1,
CDK2AP2, CDK3, CDK4, CDK5, CDK5R1, CDK5RAP3, CDK6, CDK7, CDK8, CDK9, CDKL1, CDKL2, CDKL3, CDKL4, CDKL5, CDKN1A, CDKN1B, CDKN1C, CDKN2A, CDKN2AIP, CDKN2B, CDKN2C, CDKN2D, CDKN3, CDT1,
CDX1, CDX2, CDX4, CDY1, CDY2A, CDYL, CDYL2, CEBPA, CEBPB, CEBPD, CEBPE, CEBPG, CECR2, CEL, CELF1, CELF2, CELF3, CELF4, CELF5, CELF6, CEMIP2, CEMP1, CENPA, CENPB, CENPE,
CENPF, CENPH, CENPP, CENPQ, CENPU, CENPV, CEP164, CEP290, CEP43, CEP57, CES1, CFAP157, CFAP298, CFAP410, CFAP45, CFAP74, CFDP1, CFL1, CFTR, CGAS, CGGBP1, CGRRF1, CHAF1A, CHAF1B, CHAMP1,
CHAT, CHCHD10, CHCHD2, CHCHD2P9, CHD1, CHD1L, CHD2, CHD3, CHD4, CHD6, CHD7, CHD8, CHEK1, CHEK2, CHFR, CHIC2, CHID1, CHM, CHML, CHMP4A, CHP1, CHP2, CHPT1, CHRAC1, CHTF18,
CHTOP, CIAO2B, CIART, CIB1, CIBAR1, CIC, CIDEA, CILK1, CIMIP2A, CIMIP2C, CIPC, CIRBP, CITED1, CITED2, CIZ1, CLCC1, CLCN3, CLCN4, CLCN6, CLCN7, CLDN9, CLIC1, CLIC2, CLIC3, CLINT1,
CLIP1, CLIP2, CLIP3, CLK1, CLK2, CLK3, CLK4, CLN3, CLN6, CLNS1A, CLOCK, CLSPN, CLTB, CLU, CMA1, CMAHP, CMAS, CMKLR2, CMPK1, CMTR1, CMTR2, CMYA5, CNBP, CNNM2, CNOT12,
CNOT2, CNOT6, CNOT6L, CNOT7, CNOT8, CNPPD1, CNST, COG7, COIL, COL4A3, COMMD1, COMMD4, COMMD5, COMT, COPB1, COPRS, COPS2, COPS3, COPS4, COPS5, COPS6, COPS7A, COPS7B, COPS8, COPS9,
COPZ2, COQ7, CORO1A, COXFA4L3, CPEB1, CPEB2, CPEB3, CPEB4, CPHXL2, CPNE1, CPNE3, CPNE7, CPQ, CPSF1, CPSF4, CPSF6, CPSF7, CRABP1, CRABP2, CRADD, CRAMP1, CRBN, CREB1, CREB3, CREB3L1,
CREB3L2, CREB3L3, CREB3L4, CREB5, CREBBP, CREBL2, CREBRF, CREBZF, CREM, CRHBP, CRISP1, CRK, CRLF3, CRNKL1, CROT, CRTC1, CRTC2, CRTC3, CRX, CRY1, CRY2, CRYAA, CRYAB, CRYBA1, CRYGC,
CRYGD, CS, CSE1L, CSF1R, CSF2, CSNK1A1, CSNK1A1L, CSNK1D, CSNK1E, CSNK1G1, CSNK1G2, CSNK1G3, CSNK2A1, CSNK2A2, CSNK2A3, CSNK2B, CSRNP1, CSRNP2, CSRNP3, CSRP1, CSRP2, CSRP3, CST11, CSTB, CSTF2T,
CSTF3, CT83, CTAG2, CTBP1, CTBP2, CTC1, CTCF, CTCFL, CTDP1, CTDSP1, CTNNA1, CTNNB1, CTNNBIP1, CTNNBL1, CTNND1, CTNND2, CTNS, CTSA, CTSC, CTSE, CTSF, CTSG, CTSH, CTSK, CTSL,
CTSS, CTSZ, CTTN, CUL1, CUL3, CUL4A, CUL4B, CUTC, CUX1, CUX2, CWC15, CWC22, CWC25, CXCR4, CXXC1, CXXC5, CYB561A3, CYB5A, CYB5B, CYB5R2, CYC1, CYCS, CYLC1, CYLC2, CYP1A1,
CYP1A2, CYP1B1, CYP27B1, CYP27C1, CYP2A13, CYP2A6, CYP2A7, CYP2B6, CYP2C18, CYP2C19, CYP2C8, CYP2C9, CYP2D7, CYP2E1, CYP2F1, CYP2J2, CYP2R1, CYP2S1, CYP2U1, CYP2W1, CYP39A1, CYP3A4, CYP3A5, CYP4A11, CYP4A22,
CYP4F12, CYP4F2, CYP7A1, CYREN, DAB1, DAB2, DACT1, DAG1, DAPK1, DAPK2, DAPK3, DAXX, DAZ1, DAZAP2, DBF4B, DBH, DBNL, DBP, DBR1, DCAF1, DCAF6, DCAF7, DCAF8, DCLK3, DCP1B,
DCPS, DCT, DCTN4, DCTPP1, DCUN1D1, DCUN1D2, DCUN1D3, DCUN1D4, DCUN1D5, DCXR, DDB1, DDB2, DDIAS, DDIT3, DDOST, DDX1, DDX10, DDX11, DDX11L8, DDX12P, DDX17, DDX19A, DDX19B, DDX20, DDX23,
DDX25, DDX31, DDX39A, DDX39B, DDX3X, DDX3Y, DDX4, DDX41, DDX42, DDX46, DDX49, DDX5, DDX51, DDX53, DDX54, DDX56, DDX6, DEAF1, DECR1, DEFA5, DEFA6, DEFB106A, DEK, DENND1A, DENND1B,
DENND1C, DENND4C, DENND6A, DEPDC1, DEPDC1B, DEPP1, DES, DET1, DFFA, DFFB, DGAT2, DGCR8, DGKD, DGKH, DGKI, DGKQ, DGKZ, DGUOK, DHCR24, DHRS2, DHRS9, DHX15, DHX16, DHX30, DHX33,
DHX36, DHX38, DHX8, DHX9, DIAPH1, DIAPH2, DIAPH3, DICER1, DIDO1, DIO3, DIP2B, DIS3, DKC1, DLAT, DLD, DLG1, DLGAP5, DLST, DLX1, DLX4, DMAP1, DMC1, DMRT1, DMRT2, DMRT3,
DMRTA1, DMRTA2, DMRTB1, DMRTC1, DMRTC2, DMTF1, DNA2, DNAAF4, DNAJA3, DNAJB1, DNAJB2, DNAJB6, DNAJB7, DNAJB8, DNAJC13, DNAJC2, DNAJC5, DNAJC6, DNAJC8, DNAJC9, DNASE1, DNASE1L1, DNASE1L2, DNASE1L3, DND1,
DNM1L, DNMT1, DNMT3A, DNMT3B, DNMT3L, DNPEP, DNPH1, DNTT, DNTTIP1, DOCK10, DOLPP1, DONSON, DOT1L, DPAGT1, DPCD, DPEP1, DPF2, DPH3, DPM1, DPP7, DPPA2, DPPA3, DPPA4, DPRX, DPY19L2,
DPY30, DRAM2, DRAP1, DRG1, DRG2, DSG1, DSG2, DSP, DSPP, DST, DTNB, DTNBP1, DTWD1, DTX3L, DTYMK, DUSP1, DUSP10, DUSP11, DUSP12, DUSP16, DUSP18, DUSP2, DUSP21, DUSP26, DUSP29,
DUSP3, DUSP4, DUSP5, DUSP9, DUT, DUX3, DUX4L1, DUX4L2, DUX4L3, DUX4L4, DUX4L5, DUX4L6, DUX4L7, DUX4L9, DUX5, DUXA, DUXB, DVL2, DXO, DYNC1I1, DYNLL1, DYNLL2, DYNLT4, DYRK1A, DYRK1B,
DYRK2, DYRK3, DYRK4, DZIP1, E2F1, E2F3, E2F5, E2F6, EAPP, ECI2, ECPAS, ECSCR, ECSIT, ECT2, EDA, EDC4, EDF1, EED, EEF1A1, EEF1A1P5, EEF1A2, EEF1AKMT2, EEF1B2, EEF1D, EEF1E1,
EEF1G, EEF2, EEIG1, EFTUD2, EGFR, EGLN1, EGLN2, EGLN3, EGR1, EGR2, EHD2, EHD3, EHD4, EHF, EHMT1, EHMT2, EID2, EID2B, EID3, EIF1, EIF1AD, EIF2B5, EIF2S2, EIF2S3, EIF3E,
EIF3G, EIF4A1, EIF4A3, EIF4ENIF1, EIF4G1, EIF5, EIF5A, EIF5A2, EIF5B, EIF6, ELAC1, ELAC2, ELAVL1, ELF1, ELF2, ELF3, ELF4, ELF5, ELK1, ELK3, ELK4, ELL3, ELP3, ELP5, ELP6,
EMG1, EML3, EMP2, EMX1, EN1, EN2, ENC1, ENDOG, ENO1, EP300, EPAS1, EPC1, EPHX3, EPN2, EPN3, EPS15, ERBB2, ERBB4, ERBIN, ERCC2, ERCC3, ERCC4, ERCC5, ERCC6, ERCC6L2,
ERCC8, ERF, ERG, ERGIC1, ERGIC2, ERH, ERI1, ERO1A, ESCO1, ESCO2, ESPL1, ESR1, ESR2, ESRG, ESRP1, ESRP2, ESRRA, ESRRB, ESRRG, ESS2, ESX1, ETF1, ETS1, ETS2, ETV1,
ETV2, ETV3, ETV3L, ETV4, ETV5, ETV6, ETV7, EVA1A, EVC2, EVX1, EVX2, EWSR1, EXD2, EXO1, EXO5, EXOG, EXOSC1, EXOSC10, EXOSC2, EXOSC3, EXOSC4, EXOSC5, EXOSC6, EXOSC7, EXOSC8,
EXOSC9, EYA1, EYA2, EYA3, EYA4, EZH1, EZH2, EZHIP, F2R, F8A1, FAAP24, FABP1, FABP12, FABP2, FABP3, FABP4, FABP5, FABP5P3, FABP6, FABP7, FABP9, FADS1, FAF1, FAM107A, FAM110A,
FAM111A, FAM111B, FAM120A, FAM120B, FAM120C, FAM170A, FAM193B, FAM209A, FAM209B, FAM220A, FAM220BP, FAM241A, FAM241B, FAM47E, FAM50A, FAM50B, FAM53A, FAM53B, FAM53C, FAM81B, FANCA, FANCC, FANCD2, FANCE, FANCL,
FANK1, FASLG, FAT1, FBH1, FBL, FBP1, FBXL17, FBXL21P, FBXL3, FBXO11, FBXO25, FBXO32, FBXO38, FBXO43, FBXO5, FBXO7, FBXW11, FBXW7, FEM1B, FEN1, FER, FERD3L, FERMT2, FEV, FEZF2,
FGF10, FGF12, FGF13, FGFR1, FGFR2, FHIT, FHL1, FHL2, FHL3, FHOD1, FIBP, FIG4, FIGNL1, FIRRM, FIZ1, FKTN, FLCN, FLG2, FLI1, FLII, FLNA, FLOT2, FMN1, FMN2, FMNL3,
FMO3, FMR1, FNBP1, FNDC3A, FNDC8, FOLR1, FOS, FOSB, FOSL1, FOSL2, FOXA1, FOXA2, FOXA3, FOXB1, FOXC1, FOXC2, FOXD1, FOXE1, FOXE3, FOXF1, FOXF2, FOXG1, FOXH1, FOXI1, FOXJ1,
FOXJ2, FOXJ3, FOXK1, FOXK2, FOXL1, FOXL2, FOXM1, FOXN2, FOXN3, FOXN4, FOXO1, FOXO3, FOXO3B, FOXO4, FOXO6, FOXP1, FOXP2, FOXP3, FOXP4, FOXR1, FOXR2, FOXS1, FRA10AC1, FRAT1, FRAT2,
FRK, FSBP, FSCN1, FSD2, FSTL3, FTH1, FTMT, FTO, FUBP1, FUBP3, FUCA1, FUNDC2, FUS, FXR1, FXR2, FYCO1, FYN, FYRD1, FZD7, FZR1, G2E3, G6PD, GAA, GABPA, GABPB1,
GADD45A, GADD45B, GADD45G, GAK, GAMT, GANAB, GAPDH, GAPDHS, GAPT, GARIN3, GARIN4, GARS1, GASK1A, GATA1, GATA2, GATA3, GATA4, GATA5, GATA6, GATAD1, GATAD2A, GATAD2B, GBF1, GBP2, GBP4,
GBX1, GBX2, GCAT, GCFC2, GCH1, GCHFR, GCM1, GCM2, GCNA, GDAP1, GDF1, GDF11, GDF15, GEMIN2, GEMIN5, GEMIN8, GET1, GFI1, GFI1B, GGA1, GGH, GGNBP2, GID8, GIMAP4, GINS1,
GINS2, GINS3, GINS4, GJA1, GJB3, GLB1, GLI1, GLI2, GLI3, GLIS1, GLIS2, GLIS3, GLMP, GLRA1, GLRA2, GLRA3, GLRX2, GLRX3, GLUL, GM2A, GMCL1, GMCL2, GMEB1, GMEB2, GMNC,
GMNN, GNA13, GNL1, GNL2, GNL3, GNPDA2, GOLGA2, GOLGA5, GOLGA6A, GOLGA6B, GOLGA6C, GOLGA8A, GOLGA8CP, GOLGA8DP, GOLGA8G, GOLGA8H, GOLGA8IP, GOLGA8J, GOLGA8K, GOLGA8M, GOLGA8N, GOLGA8O, GOLGA8Q, GOLGA8S, GOLGA8T,
GOLGB1, GOLIM4, GOLPH3, GON4L, GON7, GORASP1, GORASP2, GOSR1, GOT1, GPATCH1, GPATCH2, GPATCH2L, GPATCH3, GPATCH8, GPBP1, GPBP1L1, GPC4, GPC6, GPER1, GPI, GPKOW, GPLD1, GPR174, GPR88, GPRASP1,
GPRASP2, GPRASP3, GPRC5A, GPRC5B, GPRC5C, GPRC5D, GPS1, GPS2, GPX4, GRAP2, GRB14, GRB2, GRHL1, GRHL2, GRHL3, GRIK1, GRIPAP1, GRWD1, GSC, GSC2, GSK3A, GSK3B, GSKIP, GSN, GSTM3,
GSX2, GTF2A1, GTF2A2, GTF2B, GTF2E1, GTF2F1, GTF2F2, GTF2H2, GTF2H3, GTF2H4, GTF2I, GTF2IRD1, GTF2IRD2, GTF2IRD2B, GTF3A, GTPBP4, GUSB, GZMA, GZMB, GZMH, H1-0, H1-1, H1-10, H1-2, H1-3,
H1-4, H1-5, H1-6, H1-7, H1-8, H1-9P, H2AB1, H2AB3, H2AC1, H2AC13, H2AC15, H2AC18, H2AC20, H2AC21, H2AC6, H2AC7, H2AC8, H2AX, H2AZ1, H2AZ2, H2BC1, H2BC11, H2BC12, H2BC12L, H2BC13,
H2BC14, H2BC15, H2BC17, H2BC18, H2BC21, H2BC26, H2BC3, H2BC5, H2BC8, H2BC9, H3-3A, H3-4, H3-5, H3-7, H3C1, H3C14, H3Y1, H3Y2, H4C7, H4C9, HABP4, HACE1, HACL1, HAND1, HAO1,
HAPSTR1, HASPIN, HAT1, HBP1, HCFC1, HCFC2, HCK, HCLS1, HCRTR1, HDAC1, HDAC10, HDAC11, HDAC2, HDAC3, HDAC4, HDAC5, HDAC6, HDAC8, HDAC9, HDGF, HDGFL1, HDGFL2, HDGFL3, HDHD3, HDLBP,
HEATR5B, HECA, HELB, HELLS, HELQ, HELT, HEMK2, HENMT1, HEPACAM2, HERC2, HES1, HES2, HES3, HES4, HES5, HES6, HES7, HESX1, HEXA, HEXIM1, HEXIM2, HEY1, HEY2, HEYL, HFM1,
HHEX, HIC1, HIC2, HIF1A, HIF1AN, HIKESHI, HINFP, HINT1, HINT3, HIP1, HIP1R, HIPK1, HIPK2, HIPK3, HIPK4, HIRA, HIRIP3, HIVEP1, HIVEP2, HIVEP3, HK2, HLA-DMA, HLA-DMB, HLA-DPA1, HLTF,
HMBOX1, HMG20A, HMG20B, HMGA1, HMGA2, HMGB1, HMGB2, HMGB4, HMGN1, HMGN2, HMGN2P46, HMGN3, HMGN4, HMGN5, HMOX1, HMX1, HMX2, HMX3, HNF1A, HNF1B, HNF4A, HNRNPA0, HNRNPA1, HNRNPA2B1, HNRNPA3,
HNRNPAB, HNRNPC, HNRNPCL1, HNRNPCL2, HNRNPCL3, HNRNPD, HNRNPF, HNRNPH1, HNRNPH2, HNRNPH3, HNRNPK, HNRNPL, HNRNPLL, HNRNPM, HNRNPR, HNRNPU, HNRNPUL1, HNRNPUL2, HOMEZ, HOOK2, HOOK3, HOPX, HORMAD1, HORMAD2, HOXA1,
HOXA10, HOXA11, HOXA2, HOXA3, HOXA4, HOXA5, HOXA6, HOXA7, HOXA9, HOXB1, HOXB3, HOXB4, HOXB5, HOXB6, HOXB7, HOXB8, HOXB9, HOXC10, HOXC11, HOXC4, HOXC5, HOXC6, HOXC8, HOXC9, HOXD1,
HOXD10, HOXD11, HOXD3, HOXD4, HOXD8, HOXD9, HP1BP3, HPF1, HPGDS, HPSE, HRNR, HSBP1, HSBP1L1, HSD11B1, HSD11B1L, HSD11B2, HSD17B2, HSD17B3, HSD17B6, HSD3B1, HSD3B2, HSDL1, HSF1, HSF2, HSF4,
HSF5, HSFX1, HSFY1, HSP90AA1, HSP90AA4P, HSP90AB1, HSP90B1, HSPA13, HSPA1A, HSPA1B, HSPA1L, HSPA2, HSPA4, HSPA4L, HSPA5, HSPA6, HSPA7, HSPA8, HSPB1, HSPB2, HSPB3, HSPB6, HSPB7, HSPB8, HSPB9,
HSPH1, HTATIP2, HTATSF1, HTRA2, HTT, HUS1, HUWE1, HYLS1, HYPK, ICA1, ID1, ID2, ID3, ID4, IDE, IDH3A, IDH3B, IDI2, IER2, IER3, IER5, IFI16, IFI30, IFI35, IFITM5,
IFRD1, IFRD2, IFT20, IFT38, IGF1R, IGF2BP1, IGF2BP2, IGF2BP3, IGFBP3, IGFN1, IGHMBP2, IGSF8, IK, IKBKE, IKBKG, IKZF1, IKZF3, IKZF4, IKZF5, IL17RB, IL33, IL37, ILF2, ILF3, ILKAP,
ILRUN, IMPDH1, IMPDH2, INAVA, INCA1, INCENP, ING1, ING2, ING3, ING4, ING5, INIP, INKA1, INKA2, INO80, INO80D, INPP4A, INPP5K, INPPL1, INSL3, INSL6, INSM1, INSM2, INTS1, INTS10,
INTS11, INTS12, INTS13, INTS14, INTS2, INTS3, INTS4, INTS5, INTS6, INTS7, INTS8, INTS9, IP6K1, IP6K2, IP6K3, IPMK, IPO4, IPO5, IPPK, IQCN, IQGAP1, IQSEC1, IRAK1, IRAK2, IRAK3,
IRAK4, IRF1, IRF2, IRF2BP1, IRF2BP2, IRF2BPL, IRF3, IRF4, IRF5, IRF6, IRF7, IRF8, IRF9, IRS1, IRX1, IRX2, IRX3, IRX4, IRX5, IRX6, ISCU, ISG15, ISG20, ISG20L2, ISL1,
ISL2, ISOC2, IST1, ISY1, ITCH, ITGB1BP1, ITGB3, ITGB3BP, ITK, ITM2B, ITPA, ITPKA, ITPKB, ITPKC, ITPR1, ITSN1, ITSN2, IWS1, IZUMO4, JADE1, JAK1, JAK2, JARID2, JAZF1, JDP2,
JMJD4, JMJD6, JMJD7, JMJD8, JMY, JPT1, JPT2, JRK, JRKL, JUN, JUNB, JUND, JUP, KANSL1, KANSL3, KARS1, KAT14, KAT2A, KAT2B, KAT5, KAT6A, KAT6B, KAT7, KAT8, KATNB1,
KATNBL1, KBTBD6, KCNA6, KCNH1, KCNIP3, KCNK1, KCTD1, KDELR1, KDELR2, KDELR3, KDM1A, KDM1B, KDM2B, KDM3A, KDM4A, KDM4B, KDM4C, KDM4D, KDM4E, KDM5A, KDM5B, KDM5C, KDM5D, KDM6A, KDM6B,
KDM7A, KDM8, KHDC3L, KHDC4, KHDRBS1, KHDRBS2, KHDRBS3, KHNYN, KHSRP, KIAA0319, KIAA1614, KIF11, KIF18A, KIF18B, KIF20A, KIF20B, KIF22, KIF23, KIFC1, KIFC2, KIN, KISS1R, KLF1, KLF10, KLF11,
KLF15, KLF5, KLF6, KLF7, KLF9, KLHDC2, KLHL12, KLHL15, KLHL22, KLHL31, KLK1, KLK3, KLRG1, KMT2A, KMT2B, KMT2C, KMT2D, KMT2E, KMT5A, KMT5B, KMT5C, KNL1, KNTC1, KPNA1, KPNA2,
KPNA3, KPNA4, KPNA5, KPNA6, KPNA7, KPNB1, KRT1, KRT10, KRT13, KRT14, KRT15, KRT16, KRT2, KRT4, KRT5, KRT6A, KRT7, KRT73, KRT76, KRT8, KRT9, KSR1, L1TD1, L3MBTL1, L3MBTL2,
L3MBTL3, LACC1, LAGE3, LAMA5, LAMP2, LAMP3, LAMTOR4, LANCL2, LARP1B, LARP6, LARP7, LATS1, LATS2, LBH, LBHD1, LBR, LCOR, LCORL, LDB1, LDB2, LDHA, LDHAL6B, LDHC, LDLRAD4, LDOC1,
LEF1, LENG8, LEO1, LEUTX, LGALS3, LGALS9, LGALS9B, LGALS9C, LHPP, LHX1, LHX2, LHX3, LHX4, LHX5, LHX6, LHX8, LHX9, LIG1, LIG3, LIG4, LIMD1, LIMK1, LIMK2, LIN28A, LIN54,
LINC-PINT, LIPF, LIPJ, LIPK, LITAF, LLGL2, LMBRD1, LMCD1, LMNA, LMNB1, LMO1, LMO2, LMO3, LMO7, LMX1A, LMX1B, LOC100129053, LOC101927685, LOC101928917, LOC101929989, LOC105371346, LOC105372267, LOC122539214, LOC390937, LOC729458,
LOXL2, LOXL3, LPAR4, LPIN1, LPIN2, LPIN3, LPXN, LRG1, LRPAP1, LRPPRC, LRRC18, LRRC41, LRRC59, LRRK2, LRWD1, LSM1, LSM11, LSM2, LSM3, LSM4, LSM5, LSM6, LSM7, LSM8, LTA4H,
LTC4S, LTF, LTO1, LTV1, LUC7L3, LURAP1, LYAR, LYN, LYZL4, MAB21L2, MACO1, MACROD1, MACROD2, MACROH2A1, MAD2L1, MAD2L1BP, MAD2L2, MAEA, MAEL, MAF, MAF1, MAFB, MAFF, MAFG, MAFK,
MAGEA1, MAGEA10, MAGEA11, MAGEA12, MAGEA13P, MAGEA2, MAGEA3, MAGEA4, MAGEA8, MAGEA9, MAGEB1, MAGEB10, MAGEB16, MAGEB17, MAGEB18, MAGEB2, MAGEB3, MAGEB4, MAGEB5, MAGEB6, MAGEB6B, MAGEC1, MAGEC2, MAGEC3, MAGED1,
MAGED2, MAGED4, MAGEE2, MAGEF1, MAGEH1, MAGEL2, MAGI2, MAGOH, MAGOHB, MAK, MAK16, MALT1, MAML1, MAML3, MAMSTR, MAN2B1, MANF, MAP1LC3A, MAP1LC3B, MAP1LC3B2, MAP1S, MAP2K1, MAP2K2, MAP2K7, MAP3K14,
MAP3K7, MAP3K7CL, MAP6, MAP6D1, MAPK1, MAPK10, MAPK11, MAPK12, MAPK13, MAPK14, MAPK15, MAPK3, MAPK4, MAPK6, MAPK7, MAPK8, MAPK9, MAPKAPK2, MAPKAPK3, MAPKAPK5, MAPRE3, MAPT, MARCHF1, MARCHF3, MARCHF7,
MARF1, MARVELD3, MASTL, MAT2B, MATR3, MAU2, MAX, MAZ, MB, MBD2, MBD3, MBD3L1, MBD3L2, MBD3L3, MBD3L4, MBD3L5, MBD4, MBD5, MBD6, MBLAC1, MBNL1, MBNL2, MBNL3, MCC, MCIDAS,
MCL1, MCM10, MCM2, MCM3, MCM3AP, MCM4, MCM5, MCM6, MCM7, MCM8, MCM9, MCMBP, MCOLN1, MCRIP1, MCRIP2, MCRS1, MCUB, MDC1, MDFI, MDFIC, MDH2, MDM2, MDM4, MDN1, ME2,
MEAF6, MECOM, MECP2, MED1, MED10, MED11, MED12, MED13, MED14, MED15, MED16, MED17, MED18, MED19, MED20, MED21, MED22, MED23, MED26, MED27, MED28, MED29, MED30, MED31, MED4,
MED6, MED7, MED8, MED9, MEF2A, MEF2C, MEF2D, MEFV, MEGF8, MEIG1, MEIOC, MEIOSIN, MELTF, MEMO1, MEN1, MEOX1, MEOX2, MEPCE, MESP1, MESP2, METTL1, METTL13, METTL14, METTL16, METTL18,
METTL21C, METTL22, METTL23, METTL3, METTL4, METTL5, METTL6, METTL8, MEX3D, MFAP1, MFAP3L, MGMT, MGRN1, MGST2, MGST3, MIA3, MICAL2, MICAL3, MIDN, MIER1, MIER2, MIER3, MIPOL1, MIR9-1HG, MIS12,
MIS18A, MISP, MITD1, MITF, MKI67, MKKS, MKNK1, MKNK2, MKRN2, MKX, MLF1, MLF2, MLH1, MLH3, MLIP, MLKL, MLLT10, MLLT3, MLLT6, MLX, MLXIP, MLXIPL, MMP12, MMP14, MMS19,
MMS22L, MN1, MNDA, MNX1, MOB1A, MOB1B, MOB2, MOB3A, MOB3B, MOB3C, MOCS1, MOK, MORC1, MORC2, MORC3, MORC4, MORN3, MOSPD1, MOV10, MPC2, MPHOSPH6, MPHOSPH8, MPLKIP, MPO, MPPE1,
MPV17L, MRE11, MRNIP, MRPL19, MRPL36, MRPL40, MRPS12, MRTFA, MRTFB, MSANTD4, MSC, MSGN1, MSH2, MSH3, MSH4, MSH5, MSH6, MSI2, MSL1, MSL2, MSL3, MSMB, MSN, MSRA, MSRB1
